Organism: Macaca mulatta
Source: Gene Ontology annotations
Aspect: biological process
Evidence codes: IEA electronic annotation

Genes annotated directly (1):
- LGALS8 (galectin 8): involved in, IEA

GO term: lymphatic endothelial cell migration
The orderly movement of a lymphatic endothelial cell from one site to another in the wall of a lymphatic vessel.
Identifier: GO:1904977
Parent terms: is a endothelial cell migration; part of lymph vessel morphogenesis
